Kinase: RIPK4 (receptor interacting serine/threonine kinase 4) (part 1 of 2)
Species: Homo sapiens
Database: KEA3, STRING library
Content: functional partners from STRING

Associated proteins (3721):
A1BG-AS1, AAK1, ABAT, ABCA12, ABCA4, ABCC2, ABI1, ABI2, ABI3, ACACA, ACAP1, ACAP2, ACAP3, ACER3, ACP5, ACP7, ACTA1, ACTA2, ACTB, ACTBL2, ACTC1, ACTG1, ACTG2, ACTL10, ACTL6A,
ACTL6B, ACTL7A, ACTL7B, ACTL8, ACTL9, ACTN1, ACTN2, ACTN3, ACTN4, ACTR10, ACTR1A, ACTR1B, ACTR2, ACTR3, ACTR3B, ACTR3C, ACTR8, ACTRT1, ACTRT2, ACTRT3, ADAMTS1, ADAMTS5, ADAMTSL4, ADAP1, ADAP2,
ADCY1, ADCY10, ADCY2, ADCY3, ADCY4, ADCY5, ADCY6, ADCY7, ADCY8, ADGRA1, ADGRA2, ADGRA3, ADGRL4, ADPRM, AEBP2, AFDN, AFG2A, AFG2B, AFG3L2, AGAP1, AGAP10P, AGAP14P, AGAP2, AGAP3, AGAP4,
AGAP5, AGAP6, AGFG1, AGFG2, AGO1, AGO2, AGO3, AGO4, AGR2, AGRN, AGT, AIF1, AIF1L, AIRE, AJUBA, AKIRIN1, AKIRIN2, AKT1, AKT3, ALDH18A1, ALDH3B2, ALG1, ALG11, ALG1L1P, ALG1L2,
ALG2, ALKBH8, ALPI, ALS2, ALX1, AMBP, AMFR, AMH, ANK1, ANK2, ANK3, ANKAR, ANKDD1A, ANKDD1B, ANKEF1, ANKFY1, ANKHD1, ANKLE1, ANKRA2, ANKRD1, ANKRD16, ANKRD17, ANKRD2, ANKRD22, ANKRD23,
ANKRD27, ANKRD28, ANKRD29, ANKRD30BL, ANKRD31, ANKRD35, ANKRD39, ANKRD44, ANKRD45, ANKRD46, ANKRD49, ANKRD52, ANKRD53, ANKRD54, ANKRD60, ANKRD61, ANKRD65, ANKRD7, ANO4, ANXA1, ANXA4, AP1G1, AP1G2, AP1M2, AP2A1,
AP2A2, AP3D1, AP4E1, APAF1, APC, APC2, APCDD1, APCDD1L, APOA1, APOA4, APOE, APPL1, APPL2, ARAP1, ARAP2, ARAP3, AREL1, ARF1, ARF3, ARF4, ARF5, ARF6, ARFGAP1, ARFGAP2, ARFGAP3,
ARFGEF1, ARFGEF2, ARFGEF3, ARHGAP27, ARHGEF16, ARHGEF5, ARL1, ARL10, ARL11, ARL13B, ARL14, ARL15, ARL16, ARL17A, ARL17B, ARL3, ARL4A, ARL4C, ARL4D, ARL5A, ARL5B, ARL5C, ARL6, ARL8A, ARL8B,
ARL9, ARRDC2, ARRDC3, ASAP1, ASAP2, ASAP3, ASB1, ASB11, ASB13, ASB14, ASB2, ASB4, ASB5, ASB7, ASB9, ASCC1, ASCL4, ASPM, ASPN, ASS1, ATAD1, ATAD2, ATAD2B, ATCAY, ATF3,
ATG7, ATMIN, ATOH1, ATOH7, ATP10A, ATP10B, ATP10D, ATP11A, ATP11B, ATP11C, ATP12A, ATP13A1, ATP13A2, ATP13A3, ATP13A4, ATP13A5, ATP1A1, ATP1A2, ATP1A3, ATP1A4, ATP2A1, ATP2A2, ATP2A3, ATP2B1, ATP2B2,
ATP2B3, ATP2B4, ATP2C1, ATP2C2, ATP4A, ATP5PO, ATP7A, ATP7B, ATP8A1, ATP8A2, ATP8B1, ATP8B2, ATP8B3, ATP8B4, ATR, ATXN2, ATXN2L, AURKA, AURKB, AURKC, AVPR2, AXIN1, AXIN2, AZI2, B3GALT5,
B3GNT3, BACE2, BAG3, BAIAP2L1, BAK1, BARD1, BAX, BAZ1A, BAZ1B, BAZ2A, BAZ2B, BCAP29, BCAP31, BCKDK, BCL11A, BCL11B, BCL2, BCL2A1, BCL2L1, BCL2L10, BCL2L12, BCL2L14, BCL2L2, BCL6, BCL6B,
BCS1L, BDNF, BEX1, BEX2, BGN, BIRC2, BIRC3, BIRC5, BIRC6, BIRC7, BIRC8, BMP10, BMP15, BMP2, BMP2K, BMP3, BMP4, BMP5, BMP6, BMP7, BMP8A, BMP8B, BOK, BOLA2, BOLA2B,
BPTF, BRCC3, BRD2, BRD3, BRD4, BRD8, BRDT, BRF1, BRF2, BRSK1, BRSK2, BRWD1, BRWD3, BSN, BTRC, BUB1B-PAK6, BYSL, C18orf32, C1QA, C1QB, C1QC, C2CD2, C5AR2, C8A, C8B,
CA6, CABP1, CABP2, CABP4, CABP5, CABP7, CACNA1A, CACNA1B, CACNA1C, CACNA1D, CACNA1E, CACNA1F, CACNA1G, CACNA1H, CACNA1I, CACNA1S, CACTIN, CACUL1, CALB1, CALB2, CALM1, CALM2, CALM3, CALML3, CALML4,
CALML5, CALML6, CALN1, CAMK2A, CAMK2B, CAMK2D, CAMK2G, CAP1, CAP2, CAPRIN2, CAPZB, CARD10, CARD11, CARD14, CARD16, CARD17P, CARD18, CARD8, CASK, CASKIN2, CASP1, CASP10, CASP14, CASP16P, CASP2,
CASP3, CASP4, CASP5, CASP6, CASP7, CASP8, CASP8AP2, CASP9, CAT, CATSPER1, CATSPER2, CATSPER3, CATSPER4, CBL, CBLB, CBLC, CCDC141, CCDC8, CCNA1, CCNA2, CCNB1, CCNB2, CCNB3, CCNE1, CCNE2,
CCNF, CCNG1, CCNG2, CCNI, CCNI2, CCNJL, CCNO, CCNP, CCT8, CD180, CD27, CD4, CD40, CDC14A, CDC14B, CDC20, CDC20B, CDC25A, CDC25B, CDC25C, CDC26, CDC34, CDC42, CDC42BPB, CDC42BPG,
CDC6, CDH1, CDH3, CDK1, CDK12, CDK14, CDK15, CDK16, CDK17, CDK18, CDK2, CDK3, CDK4, CDK6, CDKN2C, CDKN2D, CDKN3, CDS1, CECR2, CELSR1, CENPA, CENPE, CEP97, CERS1, CETN1,
CETN2, CETN3, CFAP44, CFC1, CFC1B, CFL1, CFL2, CFLAR, CHAC1, CHAD, CHADL, CHCT1, CHD1, CHD6, CHD7, CHD8, CHD9, CHEK1, CHFR, CHID1, CHKA, CHKB, CHMP2A, CHMP3, CHMP5,
CHP1, CHP2, CHRD, CHST8, CHUK, CIB1, CIB2, CIB3, CIB4, CIP2A, CIRBP, CIT, CITED4, CKB, CKM, CKMT1A, CKMT1B, CKMT2, CLDN1, CLDN3, CLDN4, CLDN7, CLIC1, CLIC2, CLIC3,
CLIC4, CLIC5, CLIC6, CLIP4, CLK1, CLK2, CLK3, CLK4, CLMN, CLNK, CLPB, CLXN, CNBD2, CNKSR1, CNKSR2, CNKSR3, CNPPD1, CNTRL, COA7, COL16A1, COL22A1, COL28A1, COL4A6, COL7A1, COP1,
COPS2, COPS5, COPS6, CORIN, CORO1A, CORO1B, CORO1C, CORO2A, CORO2B, CORO6, COX18, COX20, COXFA4L3, CPAP, CPLANE2, CPN2, CPPED1, CPS1, CPSF3, CRADD, CRB1, CRB2, CREBBP, CRIP1, CRIP2,
CRIP3, CRIPTO, CRK, CRKL, CSNK1A1, CSNK1A1L, CSNK1D, CSNK1E, CSNK1G1, CSNK1G2, CSNK1G3, CSNK2A1, CSNK2A2, CSNK2A3, CSNK2B, CSRNP1, CSRP1, CSRP2, CSRP3, CSTB, CT55, CTBP1, CTBP2, CTCF, CTCFL,
CTDNEP1, CTDP1, CTDSP1, CTDSP2, CTDSPL, CTDSPL2, CTNNB1, CTNND1, CTSD, CTU1, CUL1, CUL2, CUL3, CUL4A, CUL4B, CUL5, CWC27, CXADR, CYB561, CYB5A, CYB5B, CYB5D1, CYB5D2, CYB5R4, CYLD,
CYTH1, CYTH2, CYTH3, CYTH4, CYTIP, CYYR1, D2HGDH, DAAM1, DAAM2, DAB2IP, DBN1, DCLRE1B, DCN, DCXR, DDIT3, DDX1, DDX10, DDX17, DDX18, DDX21, DDX23, DDX24, DDX27, DDX28, DDX31,
DDX42, DDX46, DDX47, DDX49, DDX5, DDX50, DDX51, DDX53, DDX54, DDX55, DDX56, DDX59, DDX6, DELE1, DERL1, DERL2, DERL3, DGKQ, DICER1, DIRAS1, DIRAS2, DIRAS3, DIS3, DIS3L, DIS3L2,
DKC1, DLG1, DLG2, DLG3, DLG4, DLG5, DLGAP1, DLGAP2, DLGAP3, DLGAP4, DLGAP5, DLK1, DLK2, DLL1, DLL3, DLL4, DLST, DMC1, DMD, DMKN, DMPK, DMWD, DNA2, DNAAF1, DNAAF11,
DNAH1, DNAH10, DNAH11, DNAH12, DNAH17, DNAH2, DNAH3, DNAH5, DNAH6, DNAH7, DNAH8, DNAH9, DNAI4, DNAJC10, DNAJC17, DNAJC27, DNAJC6, DNAL1, DNER, DNHD1, DNM1, DNM1L, DNM2, DNM3, DNMBP,
DOCK1, DOCK10, DOCK11, DOCK2, DOCK3, DOCK4, DOCK5, DOCK6, DOCK7, DOCK8, DOCK9, DOK1, DOK2, DOK3, DOK4, DOK5, DOK6, DOK7, DRC11, DRC11L, DRC3, DRC5, DRC8, DROSHA, DRP2,
DSCAM, DSCAML1, DSG2, DSP, DST, DSTN, DUSP1, DUSP10, DUSP12, DUSP13B, DUSP14, DUSP15, DUSP16, DUSP18, DUSP19, DUSP2, DUSP21, DUSP22, DUSP23, DUSP26, DUSP28, DUSP29, DUSP3, DUSP4, DUSP5,
DUSP6, DUSP7, DUSP8, DUSP9, DUX4, DUX4L1, DUX4L2, DUX4L3, DUX4L4, DUX4L5, DUX4L6, DUX4L7, DUX4L8, DVL1, DVL2, DVL3, DYNC1H1, DYNC2H1, DYRK1A, DYRK1B, DYRK2, DYRK3, DYRK4, DYTN, E2F1,
E2F2, E2F3, E2F4, E2F5, E2F6, E2F7, E2F8, E4F1, EARS2, ECM2, ECPAS, ECT2L, EDA, EEA1, EEF1A2, EEF1B2, EEF1G, EFCAB11, EFCAB13, EFCAB3, EFCAB6, EFCAB7, EFCAB8, EFCAB9, EFEMP1,
EFEMP2, EFNA1, EFNA2, EFNA3, EFNA4, EFNA5, EFNB1, EFNB2, EFNB3, EGFL6, EGFL7, EGFL8, EGFLAM, EGFR, EGR1, EGR2, EGR3, EGR4, EHBP1, EHBP1L1, EHF, EIF3F, EIF4A1, EIF4A2, EIF4A3,
EIF4E, EIF4E1B, EIF4EBP2, EIF4G1, EIF4G2, EIF4G3, ELAPOR1, ELAPOR2, ELF3, ELOC, ELOVL2, EML1, EML2, EML3, EML4, EML5, EML6, ENC1, ENPP6, EP300, EP400, EP400P1, EPB41, EPB41L1, EPB41L2,
EPB41L3, EPB41L4A, EPB41L4B, EPB41L5, EPCAM, EPHA2, EPHB4, EPM2A, EPPK1, EPRS1, EPS15, EPS15L1, EPS8L1, EPS8L2, EPS8L3, EPYC, ERAS, ERBB2, ERBB3, ERBB4, ERBIN, ERLEC1, ERN1, ERN2, ERP27,
ERP44, ESCO1, ESCO2, ESPN, ESRP1, ESRP2, ESX1, ETNK1, ETNK2, ETS2, EVPL, EVPLL, EXO1, EXOC1, EXOC3, EXOC3L1, EXOC3L2, EXOC3L4, EXOC7, EXOC8, EYS, EZH2, F12, F13A1, FA2H,
FAAH2, FADD, FAM174C, FAM76A, FAM76B, FAT1, FAT4, FAU, FBLIM1, FBLN1, FBLN2, FBLN5, FBLN7, FBN1, FBN2, FBN3, FBXL19, FBXO16, FBXO24, FBXO42, FBXO8, FBXW10, FBXW10B, FBXW11, FBXW2,
FBXW7, FBXW8, FBXW9, FERMT1, FES, FEZF1, FEZF2, FGA, FGFR4, FGG, FGGY, FHDC1, FHL1, FHL2, FHL3, FHL5, FHOD1, FHOD3, FICD, FIGN, FIGNL1, FIZ1, FKBP10, FKBP11, FKBP14,
FKBP15, FKBP1A, FKBP1B, FKBP1C, FKBP2, FKBP3, FKBP4, FKBP5, FKBP6, FKBP7, FKBP8, FKBP9, FLII, FLNA, FLNB, FLNC, FLRT1, FLRT3, FLVCR2, FMN1, FMN2, FMNL1, FMOD, FN1, FOLR1,
FOSB, FOSL1, FOXA1, FOXA2, FOXA3, FOXB1, FOXB2, FOXC1, FOXC2, FOXD1, FOXD2, FOXD3, FOXD4, FOXD4L1, FOXD4L3, FOXD4L4, FOXD4L5, FOXD4L6, FOXE1, FOXE3, FOXF1, FOXF2, FOXG1, FOXH1, FOXI1,
FOXI2, FOXI3, FOXJ1, FOXJ2, FOXJ3, FOXK1, FOXK2, FOXL1, FOXL2, FOXM1, FOXN1, FOXN2, FOXN3, FOXN4, FOXO1, FOXO3, FOXO4, FOXO6, FOXP1, FOXP2, FOXP3, FOXP4, FOXQ1, FOXR1, FOXR2,
FOXS1, FPGS, FRAS1, FRAT1, FRAT2, FREM2, FRMD3, FRMD5, FRMPD2, FRS2, FRS3, FSCN1, FTCD, FTL, FURIN, FZD1, FZD2, FZD5, FZD6, FZD8, FZD9, FZR1, GABARAP, GABARAPL1, GABARAPL2,
GABPA, GAK, GAPDH, GAPDHS, GAPVD1, GART, GAS2, GAS2L1, GAS2L2, GAS2L3, GAS7, GATA1, GATA2, GATA3, GATA4, GATA5, GATA6, GBA2, GBF1, GBP1, GDF1, GDF10, GDF11, GDF15, GDF2,
GDF3, GDF5, GDF6, GDF7, GDF9, GDI1, GDI2, GEM, GET1, GFI1, GFI1B, GIT1, GIT2, GK, GK2, GK5, GLI1, GLI2, GLI3, GLI4, GLIS1, GLIS2, GLIS3, GLUL, GNA11,
GNA12, GNA13, GNA14, GNA15, GNAI1, GNAI2, GNAI3, GNAL, GNAO1, GNAQ, GNAS, GNAT1, GNAT2, GNAT3, GNAZ, GNB1L, GOLGA6L2, GOPC, GP1BA, GP1BB, GP5, GP9, GPN2, GPR135, GPR149,
GPR151, GPR173, GPR176, GPR27, GPR34, GPR39, GPR85, GPRC5B, GPSM3, GRAMD1A, GRAP, GRAP2, GRAPL, GRB2, GRB7, GRHL1, GRHL2, GRHL3, GRHPR, GRID2IP, GRIK4, GRIK5, GRIN1, GRIP1, GRIP2,
GRK1, GRK2, GRK3, GRK4, GRK5, GRK6, GRK7, GSC, GSK3A, GSK3B, GTF2B, GTF2F2, GTF3A, GUCA1A, GUCA1B, GUCA1C, GUCY1A1, GUCY1A2, GUCY1B1, GUK1, GYG1, GYG2, GYS1, GYS2, GZF1,
H3-3A, H3-3B, H3-4, H3-5, H3-7, H3C1, H3C10, H3C11, H3C12, H3C13, H3C14, H3C15, H3C2, H3C3, H3C4, H3C6, H3C7, H3C8, H4C1, H4C11, H4C12, H4C13, H4C14, H4C15, H4C16,
H4C2, H4C3, H4C4, H4C5, H4C6, H4C7, H4C8, H4C9, H6PD, HABP2, HACE1, HDAC1, HDAC10, HDAC11, HDAC2, HDAC3, HDAC4, HDAC5, HDAC6, HDAC7, HDAC8, HDAC9, HECTD1, HECTD2, HECTD3,
HECTD4, HECW1, HECW2, HELZ, HELZ2, HERC1, HERC2, HERC3, HERC4, HERC5, HERC6, HES6, HEY2, HEYL, HFE, HGFAC, HGS, HIC1, HIC2, HIF1AN, HIPK1, HIPK2, HIPK3, HIPK4, HIVEP1,
HIVEP2, HIVEP3, HLCS, HMCN2, HMG20B, HNRNPK, HOXB9, HOXC13, HPCA, HPCAL1, HPCAL4, HRAS, HSF1, HSF2, HSF2BP, HSF4, HSFX1, HSFX2, HSP90AA1, HSP90AB1, HSP90B1, HSPA12A, HSPA12B, HSPA13, HSPA14,
HSPA1A, HSPA1B, HSPA1L, HSPA2, HSPA4, HSPA4L, HSPA5, HSPA6, HSPA8, HSPA9, HSPBAP1, HSPBP1, HSPG2, HSPH1, HUNK, HUWE1, HYOU1, IBTK, IFI27, IFIT2, IFNAR1, IFT122, IFT80, IGDCC3, IGF1,
IGF2, IGFALS, IGFBPL1, IGHMBP2, IGHV3-11, IGHV3-15, IGHV3-43D, IGHV4-38-2, IGLL5, IGLON5, IGSF10, IGSF5, IGSF9, IGSF9B, IKBIP, IKBKB, IKBKG, IKZF1, IKZF2, IKZF3, IKZF4, IKZF5, IL13, IL16, IL17RE,
IL1B, IL1RAPL1, IL1RAPL2, IL22RA1, ILKAP, INF2, INHA, INHBA, INHBB, INHBC, INHBE, INO80, INPP5B, INPP5D, INPP5E, INPP5J, INPP5K, INPPL1, INS, INS-IGF2, IP6K1, IP6K2, IP6K3, IPCEF1, IPMK,
IQCB1, IQSEC1, IQSEC2, IQSEC3, IRAK1, IRAK2, IRAK3, IRAK4, IRF6, IRS1, IRS2, IRS4, ISG15, ISL1, ISL2, ISLR, ISLR2, ISX, ITCH, ITGB1, ITGB2, ITGB3, ITGB4, ITGB5, ITGB6,
ITGB7, ITGB8, ITGBL1, ITPR3, ITSN1, ITSN2, JAG1, JAG2, JUND, JUP, KALRN, KAT2A, KAT2B, KAT5, KAT6A, KAT6B, KAT7, KAT8, KATNA1, KATNAL1, KATNAL2, KCMF1, KCNH8, KCNIP1, KCNIP2,
KCNIP3, KCNIP4, KCNJ5, KCNJ6, KCNJ9, KCNK18, KCTD19, KDF1, KDM6A, KDM6B, KDM8, KERA, KIAA1586, KIAA1614, KIAA1755, KIDINS220, KIF11, KIF12, KIF13A, KIF13B, KIF14, KIF15, KIF16B, KIF17, KIF18A,
KIF18B, KIF19, KIF1A, KIF1B, KIF1C, KIF20A, KIF20B, KIF21A, KIF21B, KIF22, KIF23, KIF24, KIF25, KIF26A, KIF26B, KIF27, KIF2A, KIF2B, KIF2C, KIF3A, KIF3B, KIF3C, KIF4A, KIF4B, KIF5A,
KIF5B, KIF5C, KIF6, KIF7, KIF9, KIFC1, KIFC2, KIFC3, KIRREL1, KIRREL2, KIRREL3, KLF1, KLF10, KLF11, KLF12, KLF13, KLF14, KLF15, KLF16, KLF17, KLF2, KLF3, KLF4, KLF5, KLF6,
KLF7, KLF8, KLF9, KLHDC1, KLHDC10, KLHDC2, KLHDC7B, KLHDC9, KLHL12, KLHL24, KLHL29, KMT2B, KMT2D, KMT2E, KMT5A, KNDC1, KPNA1, KPNA2, KPNA3, KPNA4, KPNA5, KPNA6, KPNA7, KPNB1, KRABD1,
KRABD4, KRABD5, KRAS, KREMEN2, KRT12, KRT13, KRT14, KRT15, KRT16, KRT17, KRT18, KRT19, KRT2, KRT20, KRT24, KRT32, KRT34, KRT4, KRT7, KRT8, KRT80, KRT83, KRT9, KRTAP2-1, KRTAP2-4,
KRTAP3-2, LAD1, LAMB3, LCP1, LDAH, LDB3, LDHA, LDHAL6A, LDHAL6B, LDHC, LEFTY1, LEFTY2, LGALS3BP, LGR4, LGR5, LGR6, LGSN, LIMA1, LIMCH1, LIMD1, LIMD2, LIMK1, LIMK2, LIMS1, LIMS2,
LIMS3, LIMS4, LINGO1, LINGO2, LINGO3, LINGO4, LIPI, LLGL1, LLGL2, LMCD1, LMO4, LMO7, LNX1, LNX2, LOC102724560, LONRF2, LONRF3, LOX, LOXL1, LPIN3, LPP, LPXN, LRCH1, LRCH2, LRCH3,
LRCH4, LRFN1, LRFN2, LRFN3, LRFN4, LRFN5, LRG1, LRGUK, LRIG1, LRIG2, LRIG3, LRIT1, LRIT2, LRIT3, LRMDA, LRP2BP, LRP5, LRP6, LRPAP1, LRR1, LRRC1, LRRC10, LRRC10B, LRRC15, LRRC17,
LRRC18, LRRC19, LRRC2, LRRC20, LRRC23, LRRC24, LRRC26, LRRC28, LRRC3, LRRC30, LRRC32, LRRC37A, LRRC37A2, LRRC37A3, LRRC38, LRRC39, LRRC3B, LRRC3C, LRRC4, LRRC40, LRRC43, LRRC46, LRRC49, LRRC4B, LRRC4C,
LRRC52, LRRC53, LRRC55, LRRC56, LRRC57, LRRC58, LRRC59, LRRC61, LRRC63, LRRC66, LRRC69, LRRC7, LRRC70, LRRC8A, LRRC8B, LRRC8C, LRRC8D, LRRC8E, LRRC9, LRRCC1, LRRD1, LRRIQ1, LRRIQ3, LRRIQ4, LRRK1,
LRRK2, LRRN1, LRRN2, LRRN3, LRRN4, LRRTM1, LRRTM2, LRRTM3, LRRTM4, LRSAM1, LRTM1, LRTM2, LRWD1, LSAMP, LSR, LTBP1, LTBP2, LTBP3, LTBP4, LTV1, LUM, MACF1, MAF, MAFA, MAFB,
MAFF, MAFG, MAFK, MAGI1, MAGI2, MAGI3, MAGIX, MAL2, MAP1A, MAP1B, MAP1LC3A, MAP1LC3B, MAP1LC3B2, MAP1LC3C, MAP1S, MAP2K1, MAP2K2, MAP2K4, MAP2K5, MAP3K1, MAP3K14, MAP3K15, MAP3K19, MAP3K2, MAP3K3,
MAP3K5, MAP3K6, MAP4K4, MAPK1, MAPK10, MAPK11, MAPK12, MAPK13, MAPK14, MAPK15, MAPK3, MAPK4, MAPK6, MAPK7, MAPK8, MAPK8IP1, MAPK8IP2, MAPK9, MAPKAP1, MAPKAPK5, MAST1, MAT1A, MATN1, MATN2, MATN3,
MATN4, MAZ, MCF2, MCF2L, MCF2L2, MCIDAS, MCL1, MCM2, MCM3, MCM4, MCM5, MCM6, MCM7, MCM8, MCM9, MCMDC2, MECOM, MED13, MED13L, MED4, MEDAG, MEF2A, MEF2B, MEF2C, MEF2D,
MELK, MET, METTL27, MFHAS1, MFN1, MFN2, MGAM, MIB1, MIB2, MICAL1, MICAL2, MICAL3, MICALL1, MICALL2, MID1, MID2, MINK1, MIR1915HG, MISP, MIXL1, MLLT1, MLLT3, MLST8, MNX1, MOCS3,
MON2, MOSPD1, MOSPD3, MOV10, MOV10L1, MPDU1, MPDZ, MPI, MPND, MPP1, MPP2, MPP3, MPP4, MPP7, MRAS, MRPL16, MRPL39, MRPL44, MRRF, MRTO4, MST1R, MSTN, MTF1, MTOR, MTPN,
MX1, MX2, MXD1, MXRA5, MYBL2, MYC, MYCBP2, MYD88, MYH1, MYH10, MYH11, MYH13, MYH14, MYH15, MYH2, MYH3, MYH4, MYH6, MYH7, MYH7B, MYH8, MYH9, MYL1, MYL10, MYL11,
MYL12A, MYL12B, MYL2, MYL3, MYL4, MYL5, MYL6, MYL6B, MYL7, MYL9, MYNN, MYO10, MYO15A, MYO16, MYO18A, MYO18B, MYO19, MYO1A, MYO1B, MYO1C, MYO1D, MYO1E, MYO1F, MYO1G, MYO1H,
MYO3A, MYO3B, MYO5A, MYO5B, MYO5C, MYO6, MYO7A, MYO7B, MYO9A, MYO9B, MYOF, MYRIP, MYSM1, MZF1, NACA, NACA2, NACAD, NACC1, NACC2, NAE1, NAIP, NALCN, NAP1L1, NAP1L2, NAP1L3
